Organism: Macaca mulatta
Source: Gene Ontology annotations
Aspect: cellular component
Evidence codes: IBA biological aspect of ancestor; IEA electronic annotation; ISS sequence or structural similarity

Genes annotated directly (7):
- APOA1 (apolipoprotein A1): part of, IBA
- APOE (apolipoprotein E): part of, IEA; IBA; ISS
- PLA2G7 (phospholipase A2 group VII): part of, IEA
- APOM (apolipoprotein M): part of, IBA; IEA
- APOA4 (apolipoprotein A4): part of, IBA
- APOB (apolipoprotein B): part of, IBA; IEA
- APOC2 (apolipoprotein C2): part of, IEA; IBA

GO term: low-density lipoprotein particle
A lipoprotein particle, rich in cholesterol esters and low in triglycerides that is typically composed of APOB100 and APOE and has a density of 1.02-1.06 g/ml and a diameter of between 20-25 nm. LDL particles are formed from VLDL particles (via IDL) by the loss of triglyceride and gain of cholesterol ester. They transport endogenous cholesterol (and to some extent triglycerides) from peripheral tissues back to the liver.
Identifier: GO:0034362
Synonyms: LDL complex; LDL particle; low-density lipoprotein complex
Parent terms: is a plasma lipoprotein particle
